Organism: Rattus norvegicus
Source: Reactome, Enrichment Map gene sets
Note: members projected from human orthologs

Genes (21):
Bcan, Bgn, Chpf, Chpf2, Chst11, Chst12, Chst13, Chst15, Chst3, Chst7, Chst9, Chsy1, Chsy3, Csgalnact1, Csgalnact2, Cspg4, Cspg5, Dcn, Ncan, Ust, Vcan

Pathway: CS-GAG biosynthesis
Identifier: 10186101
